GOBP_REGULATION_OF_CELL_PROJECTION_ASSEMBLY
Mus musculus, MSigDB 2026.2.Mm, GO biological process

regulation of cell projection assembly

Exact source: GO:0060491

Members (245):
Abi2, Abi3, Abitram, Actr2, Actr3, Adamts16, Agrn, Akirin1, Akt1, Anln, Anp32a, Apc, Aqp1, Arap1, Arf4, Arf6, Arhgap24, Arhgap35, Arhgap44, Arhgef2, Arhgef5, Arpc2, Asap1, Atg3, Atg5,
Atmin, Atp7a, Atp8b1, Auts2, Avil, Bbs4, Bin3, Brk1, Carmil2, Cav1, Ccdc88a, Ccl19, Ccl21a, Ccl21b, Ccp110, Ccr7, Cdc42, Cdc42ep1, Cdc42ep2, Cdc42ep3, Cdc42ep4, Cdc42ep5, Cdk10, Cdkl1, Cdkl5,
Cep120, Cep128, Cep135, Cep97, Cfl1, Cln3, Clrn1, Cntrob, Cobl, Coro1c, Cpap, Crocc, Csf2, Cttn, Cul3, Cyfip1, Cyld, Daam2, Dbn1, Dcdc2a, Def8, Dmtn, Dnm2, Dnm3, Dock11,
Dpysl3, Dync2li1, Dynll1, Dynlt2b, Dzip1, Entr1, Epha2, Ephb2, Eps8, Eps8l1, Eps8l2, Eps8l3, Espn, Evi5l, Evl, F2rl1, Fam110c, Fam98a, Fer, Fmr1, Fnbp1l, Frmd7, Fscn1, Fuz, Gap43,
Gdi2, Gm14137, Gpm6a, Gsk3b, Gsn, Hap1, Hck, Hdac4, Hnf4a, Hras, Hrg, Hsp90aa1, Htt, Icam1, Ift140, Ift20, Ift46, Ift88, Il5, Intu, Kank1, Kctd10, Kctd17, Kif24, Kif9,
Kit, Lcp1, Lima1, Limk2, Lpar1, Luzp1, Mak, Mapk15, Mapk8, Mapk9, Marchf7, Mark4, Mcidas, Mien1, Mir129-2, Mns1, Mphosph9, Msn, Mstn, Mtor, Myo10, Myo3a, Myo3b, Nckap1, Ndel1,
Neurl1a, Nlgn1, Noto, Nrp1, Nrxn1, Nsf, Odad3, Odf2, Odf2l, P2rx7, P2ry12, Palld, Palm, Pfn1, Pfn2, Pik3r1, Plce1, Plek2, Plekhm1, Plppr5, Plxnb3, Podxl, Ppp1r16b, Ppp1r35, Ppp1r9a,
Pqbp1, Prkcd, Prkcq, Prl2c2, Rab10, Rab11a, Rab11b, Rab11fip3, Rab17, Rab29, Rab3ip, Rab5a, Rabep2, Rabl3, Rac1, Rac2, Rala, Rap1gap, Rap2a, Rapgef2, Rapgef6, Rbx1, Rcc2, Rhoa, Rhog,
Rhoq, Ripor2, Rp1, Saxo1, Sdccag8, Septin9, Sh3yl1, Slit2, Src, Srf, Stap1, Stau2, Stk26, Syne1, Syne2, Tacstd2, Tapt1, Tbc1d30, Tbc1d7, Tchp, Tenm2, Tesk1, Tgfb3, Tgfbr1, Tmem216,
Tmem67, Tnf, Tnik, Trim32, Trpm2, Ttbk2, Twf1, Twf2, Usp17le, Usp9x, Was, Wasf2, Wasl, Wdpcp, Wdr44, Wnt1, Wrap73, Yap1, Zmynd10, Zmynd8
